# nurd complex

Organism: Homo sapiens
Source: Harmonizome dataset GO Cellular Component Annotations 2015
Set type: cellular component

An approximately 2 MDa multi-subunit complex that exhibits ATP-dependent chromatin remodeling activity in addition to histone deacetylase (HDAC) activity, and has been shown to establish transcriptional repression of a number of target genes in vertebrates, invertebrates and fungi. Amongst its subunits, the NuRD complex contains histone deacetylases, histone binding proteins and Mi-2-like proteins. (Gene Ontology, GO_0016581)

Genes (17):
- CHD4 (chromodomain helicase DNA binding protein 4)
- SALL1 (spalt like transcription factor 1)
- MTA1 (metastasis associated 1)
- SALL2 (spalt like transcription factor 2)
- RBBP4 (RB binding protein 4, chromatin remodeling factor)
- APPL2 (adaptor protein, phosphotyrosine interacting with PH domain and leucine zipper 2)
- NACC2 (NACC family member 2)
- APPL1 (adaptor protein, phosphotyrosine interacting with PH domain and leucine zipper 1)
- GATAD2A (GATA zinc finger domain containing 2A)
- CSNK2A1 (casein kinase 2 alpha 1)
- HDAC1 (histone deacetylase 1)
- MBD3 (methyl-CpG binding domain protein 3)
- CHD3 (chromodomain helicase DNA binding protein 3)
- HDAC2 (histone deacetylase 2)
- MTA2 (metastasis associated 1 family member 2)
- RBBP7 (RB binding protein 7, chromatin remodeling factor)
- CHD5 (chromodomain helicase DNA binding protein 5)

Link: http://amigo.geneontology.org/amigo/term/GO:0016581
